Hematuria
Homo sapiens, Harmonizome dataset DisGeNET Gene-Phenotype Associations

The presence of blood in the urine. Hematuria may be gross hematuria (visible to the naked eye) or microscopic hematuria (detected by dipstick or microscopic examination of the urine). (Human Phenotype Ontology, HP_0000790)

Link: https://www.disgenet.org/browser/0/1/0/C0018965
Set type: phenotype
Association: gene-phenotype associations curated from genetic association studies
Measurement: genetic association by data aggregation from genome-wide association and other genetic association studies

Genes (227):
ABCB6, ACAT1, ACE, ACR, ACVRL1, ADIPOQ, AGGF1, AGT, AGXT, ALB, ALCAM, AMBP, APOA1, APRT, ASPG, B2M, BCL2, BCOR, BMP4, BRCA2, C1QA, C1QL1, C1R, C3, CA9,
CAT, CCDC97, CD109, CD14, CD2AP, CD46, CDK5, CFB, CFH, CFHR3, CFHR5, CFI, CISH, CLCN5, CLCNKB, CLDN16, CLDN19, CLEC7A, CMIP, COL4A1, COL4A3, COL4A4, COL4A5, COL4A6, COL6A1,
CRH, CRP, CSF2, CTLA4, CX3CR1, CXCL12, CYP1A1, CYP2C9, DIS3L2, DLST, DNASE1L3, DPYD, EFL1, ENG, ESR1, F10, F2, F3, F7, FAM107A, FBN2, FCGR2B, FCRLB, FGA, FGF23,
FGFR3, FH, FIP1L1, FN1, FOS, GATA3, GBA1, GCH1, GDF15, GDF2, GH1, GLA, GP1BA, GP1BB, GPC3, GPT, GRHPR, GSTK1, GSTO1, GSTP1, HBB, HGF, HLA-DPA1, HLA-DPB1, HMOX1,
HOGA1, HPGDS, HPRT1, HSD11B2, IKBKG, IL17A, IL17F, IL17RA, IL17RC, IL1RN, IL6, INF2, IQGAP3, IRAK1, IRF2BP2, ITGA2, ITGA2B, ITGA6, ITGB3, ITGB4, KANK2, KIF1B, KL, KLK3, KRT7,
LAMA5, LAMC2, LASP1, LMNB2, LMX1B, LRPAP1, LYZ, MAPK8, MAT1A, MAX, MB, MBL2, MCM5, MDH2, MECP2, MMACHC, MT-CO2, MTHFR, MYBPH, MYH9, MYO1E, NABP1, NEO1, NEUROG1, NID2,
NOS3, NOTCH2, NPEPPS, NPM1, NRP1, NUMA1, NUP133, NUP93, OCRL, PDIA3, PHEX, PLAG1, PLAU, PML, POMC, POU6F2, PRDX1, PRKAR1A, PROS1, PRTN3, PSAT1, PTGS2, PTPN22, RAPGEF5, RARA,
RASSF1, RBM46, REST, RET, SCARB2, SDHA, SDHAF2, SDHB, SDHC, SDHD, SERPINF2, SFXN1, SGK1, SLC25A11, SLC37A4, SLC5A2, SLCO6A1, SLITRK6, SMAD4, SPAG8, SPP1, SPRY2, SRCAP, STAT3, STAT4,
STAT5B, TBL1XR1, TERT, TGFB1, THBD, TLR4, TLR9, TMEM127, TNF, TNFSF13B, TRAF3IP2, TREX1, TRIM28, TRIP13, TSC1, TSC2, TWIST1, UBE2C, UBE2N, UMPS, VEGFA, VHL, VIM, WT1, YAP1,
ZBTB16, ZMYND10
